# regulation of plasma membrane repair

Organism: Gallus gallus
Source: Gene Ontology annotations
Aspect: biological process
Evidence codes: IEA electronic annotation

Any process that modulates the frequency, rate or extent of plasma membrane repair.

Genes annotated directly (3):
- RAB3A (RAB3A, member RAS oncogene family): involved in, IEA
- MYH9 (myosin, heavy chain 9, non-muscle): involved in, IEA
- SYTL4 (synaptotagmin like 4): involved in, IEA

Further genes annotated to more specific terms (1):
- CASP7 (caspase 7)

Identifier: GO:1905684
Parent terms: is a regulation of plasma membrane organization
Regulates: regulates plasma membrane repair
Child terms with annotated genes: positive regulation of plasma membrane repair (1)
